Organism: Homo sapiens
Source: miEAA, miRTarBase mature

microRNAs (22):
- hsa-let-7b-5p
- hsa-miR-106b-5p
- hsa-miR-1224-5p
- hsa-miR-144-3p
- hsa-miR-17-5p
- hsa-miR-200b-3p
- hsa-miR-20a-5p
- hsa-miR-20b-5p
- hsa-miR-3144-3p
- hsa-miR-3915
- hsa-miR-3928-3p
- hsa-miR-4689
- hsa-miR-4781-3p
- hsa-miR-519d-3p
- hsa-miR-567
- hsa-miR-586
- hsa-miR-642a-3p
- hsa-miR-642b-3p
- hsa-miR-6730-3p
- hsa-miR-6858-5p
- hsa-miR-875-5p
- hsa-miR-93-5p

microRNA set: OXR1
